Organism: Homo sapiens
Source: ChEA3 tissue library, muscle
Content: genes co-expressed with the factor in samples of this tissue

Co-expressed genes (300):
UCP2, MAPRE3, IL32, HSPB2-C11orf52, UBE2G2, RBM17, HNRNPUL2, SRPK3, HSPB2, DNTTIP1, RAPGEF1, PRKACA, CHRNB1, TSG101, CAV3, HOXC8, UBQLN4, RASIP1, TSPAN33, BLCAP, CDC16, ULK3, RAB5B, KDM1B, TAF15,
CHRD, MYOG, HOXD8, QDPR, SRP68, MICU1, KCNQ4, FZD9, RBM18, VAMP2, MYL11, SP2, PDCL3P4, CACNG1, ERAL1, DENR, MAMSTR, EHBP1L1, DCAF1, PMVK, CHRNG, ADPRH, SIRT2, TTC9, UBQLN2,
PPP2R3B, ATP5MF-PTCD1, TPM2, PRDX6, MAP6D1, CTD-2195M15.1, INPPL1, NAP1L4, CBFA2T3, DYNLL2, HOXC10, CCDC97, BRMS1L, IL20RA, TEAD4, CASQ2, RAPSN, PDE2A, RTN2, RTF1, EIF3J, MSL3, LRRN1, AIF1L, SYPL2,
CDK11B, KAT5, TNK2, DMPK, MEF2D, VTA1, AVPR2, PPP3CB, TSR2, CTCF, TMEM108, MSRB1, RPIA, NPEPL1, STX4, CARD10, CIDEB, RAB14, YWHAG, CARNS1, CTDNEP1, SLC29A1, ANKRD65, CSTF2T, BANF1,
UBE2B, INPP5K, TESK1, TARDBP, HIF1AN, NAA80, AFAP1L1, STAC3, USP14, TSPAN7, RSAD1, ABLIM3, MED24, BRD3, RAB40B, SEPTIN4, TSLIG3B, MAL, SGCB, MFNG, RAB7A, MT-ATP6, ITGA7, SH2D3C, MMUT,
RASD2, SLC35A4, RNF11, EIF1, SLAIN2, HOXC4, GCDH, PSEN2, HOXC9, GSK3A, VAMP5, PPIL2, DROSHA, GPRC5B, YTHDF1, IKZF4, CYYR1, KLHDC2, APOL5, PXN, PRCC, FNDC5, CPSF7, AARSD1, EIF5,
PCIF1, SMDT1, CACNG6, PRUNE1, UNG, PATL1, HECTD3, EN1, CACNB1, MRPL37, CASC3, MAB21L1, ZFAND6, MT-ND2, CYB5R1, SDR39U1, GRSF1, TAL2, VDAC1, DDX1, MRPL10, RBFOX1, DMRT3, KAT14, GMPR,
RANBP10, HOXA4, HOXC6, ARX, SBDS, TJAP1, LSM14B, EIF2B5, UBL3, TRIM50, MRFAP1, MT-ND3, DNAJB6, HMCES, MICU2, DMRT2, PRRT4, MAP7D1, CHTOP, RRAGA, CCER2, KDM2A, OAZ2, CDV3, ARHGEF7,
TMEM109, TRIM45, TUT1, TNNT3, MRPL2, GRK2, HMBS, MTSS2, UBA5, RNF220, SOX18, GRB2, CAVIN4, OCIAD1, BIN1, VASH2, JAM2, COX11, DGCR8, UFSP1, VGLL2, HTATSF1, FHL3, REEP1, CTDSPL,
HCCS, FKBP3, RP5-1028K7.3, HSPA12B, ECH1, TERF2, CUEDC1, METAP1D, HADH, GPIHBP1, C19orf47, PARP2, BCL2L11, CD34, CAP2, INPP1, NACA, CZIB, CCDC92, SLC2A4RG, DHRS11, AGTR1, FOXO4, PEX7, TM6SF1,
KCNE5, REM1, HOXA7, ASB1, TSPAN3, SETD7, PKP1, CCDC9B, ZNF784, DCAF5, PCBP1, SNHG28, RP11-73M18.2, CDNF, HIRIP3, ZAP70, CHMP4B, MAGOH2P, PHF10, THNSL1, STK25, ZNRF1, ZNF703, CMBL, EPDR1,
RFXAP, DCLK1, HSPB6, ZFAND3, TTC24, TBX1, TMEM94, YJU2, AHDC1, ZNF865, DLD, MOCS2, MT-ND1, RP4-590F24.1, COBL, PABIR1, AF186192.5, TMEM143, CHRAC1, ADIPOR2, RP11-1212A22.4, ALDH4A1, RAP1A, ROBO4, NEK9

Transcription factor: TFCP2 (transcription factor CP2)
